oculocutaneous albinism type IB
Danio rerio, Alliance of Genome Resources disease annotations

An oculocutaneous albinism that has material basis in an autosomal recessive hypomorphic mutation of TYR on chromosome 11q14.3 with retention of some residual protein activity.

Identifier: DOID:0070095
Synonyms: albinism, yellow mutant type; OCA1B; oculocutaneous albinism type 1B; yellow albinism
Parent terms: is a digenic disease; is a Oculocutaneous Albinism Type I, Temperature-Sensitive
Evidence codes: IEA electronic annotation

Associated genes (1):
- tyr (tyrosinase): implicated via orthology, IEA based on TYR (Hsa)
